# PD230007

Organism: Homo sapiens
Source: Probes & Drugs

Targets (5):
- ERAP1 (endoplasmic reticulum aminopeptidase 1): biochemical pActivity 5.15
- GAA (alpha glucosidase): biochemical pActivity 4.45
- GLA (galactosidase alpha): biochemical pActivity 4.45
- KDM4E (lysine demethylase 4E): biochemical pActivity 5.0
- M1AAP: biochemical pActivity 4.43
